Organism: Homo sapiens
Source: Enrichr
Each entry lists genes mapped to variants associated with a trait.

CHANGE IN SERUM METABOLITE LEVELS (CMS): TNIK, LGMN, LIPC, FADS1, FADS2, PDZRN4
DIFFUSING CAPACITY OF THE LUNG FOR CARBON MONOXIDE TRAITS: CDH23, ADGRG6, LMX1A, STK32B, GPCPD1, IPO11
RESPONSE TO PLATINUM-BASED CHEMOTHERAPY (CISPLATIN): LPP, IFNLR1, PCDH9, ARHGAP35, DTNB
RESPONSE TO ILOPERIDONE TREATMENT (QT PROLONGATION): CELF4, NUBPL, NRG3, SLCO3A1, CERKL, PALLD
PLASMA AMYLOID BETA PEPTIDE CONCENTRATIONS (ABX-40): SAV1, DAB1, NPAS3, UBE2K, KCNQ1, STARD13, E2F5, TTC29
PLASMA AMYLOID BETA PEPTIDE CONCENTRATIONS (ABX-42): CTXN3, ANK3, XRCC1, KRT86, ACSS3, CAVIN4, APOE
EPIGENETIC AGE ACCELERATION IN ALCOHOL USE DISORDER: PRR15, SEC16B, OR7A17, PKHD1, ACOT11, CLIC6, APOL2
SCHIZOPHRENIA OR BIPOLAR DISORDER: IFI44L, MAD1L1, HLA-C, CACNA1C, TRANK1, PIK3C2A
N-DESMETHYLCLOZAPINE CONCENTRATION IN SCHIZOPHRENIA: UGT1A7, UGT1A5, UGT1A8, UGT1A6, UGT1A9, UGT1A10
WORRY/VULNERABILITY (SPECIAL FACTOR OF NEUROTICISM): DSCAM, GRM8, DCP2, HTT, BMAL1
LEFT VENTRICULAR MASS TO END-DIASTOLIC VOLUME RATIO: CDKN1A, IGF1R, SMARCB1, FAF1, PXN, ARL17A, ALPK3, MYO18B
CELLULAR NUCLEAR FACTOR (ERYTHROID-DERIVED 2)-LIKE 2 LEVELS: GRIN2B, CDYL, NTSR1, NUF2, NELL1, TGFBR2
LONGITUDINAL CHANGE IN BRAIN AMYLOID PLAQUE BURDEN: JAM2, UBR3, APP, KCNG1, IL1RAP
RESPONSE TO RADIOTHERAPY IN CANCER (LATE TOXICITY): KCND3, SLFN14, ERLIN1, CNTNAP2, RBMS3, NEBL, ST8SIA4, SEMA6D
OPTIC NERVE HEAD PARAMETERS (MULTI-TRAIT ANALYSIS): ENO4, SERPINE3, EPB41L3, MAP3K20, KIF6, RARB
MEMORY DYSFUNCTION IN FRONTOTEMPORAL LOBE DEMENTIA: PRPF40A, MAGI2, SHANK3, LRRC37B, FAT4
CERVICAL HIGH-RISK HUMAN PAPILLOMA VIRUS INFECTION: TIAM1, UBE2W, VSX2, NEGR1, RPS6KA4, KLF12
PREMATURE MENOPAUSE IN CHILDHOOD CANCER SURVIVORS: PRKCE, ZNF485, UGT2A3, NPY2R, DAB2
BACTEREMIA: SH3RF2, DOCK3, MAGI3, PTPRG, UGT2B4, PALLD
STAPHYLOCOCCUS AUREUS NASAL CARRIAGE (PERSISTENT): ALDH18A1, MKLN1, PTPN3, SORBS1, EPB41L4B, SLC1A2
POSTERIOR CORTICAL ATROPHY AND ALZHEIMERS DISEASE: TENT5A, CNTNAP5, SEMA3C, APOE, TOMM40
DEPRESSIVE AND MANIC EPISODES IN BIPOLAR DISORDER: ETS1, NFYC, DEPTOR, SORCS2, RNLS, WHRN
RESPONSE TO SELECTIVE SEROTONIN REUPTAKE INHIBITORS AND DEPRESSION: EIPR1, GRM8, DCLK2, BPNT2, FANCL, PENK, MYT1L, POT1
FORCED EXPIRATORY VOLUME IN 1 SECOND (OCCUPATIONAL ENVIRONMENTAL EXPOSURES INTERACTION): TMEM176A, GALNT13, OLIG3, PCDH9, TENM2, PDE4D, ZMAT4
MITOCHONDRIAL DNA COPY NUMBER (WHITE BLOOD CELLS): PPP4R2, GPC6, BTBD2, PDZRN3, NPBWR1, RB1CC1, MYT1L, PPL
RESPONSE TO TOFACITINIB TREATMENT (HERPES ZOSTER): GPR141, IL17RB, ACSF3, CD83, TOX3
METABOLITE RISK SCORE FOR PREDICTING WEIGHT GAIN: DNAI2, TACC2, ZCCHC7, FADS1, PRKN, FADS2
WHITE MATTER HYPERINTENSITIES IN ISCHEMIC STROKE: DAB1, ARID1A, PTPRD, NRCAM, QRICH2, PCDH7, DPPA3
NEUROCOGNITIVE IMPAIRMENT IN HIV-1 (DICHOTOMOUS): CEP63, NALF1, KY, SH3RF3, PXDNL, CSMD1, ANAPC13
BRAIN VOLUME IN INFANTS (WHITE MATTER): WWOX, USP44, MYOM1, HTR1B, MEI4, SLC13A3
FACIAL MORPHOLOGY TRAITS (MULTIVARIATE ANALYSIS): SUPT3H, DCHS2, RUNX2, GLI3, PAX1
BONE MINERAL DENSITY (SPINE) AND AGE AT MENARCHE: RUNDC3B, RIGI, ABCB1, PCDH15, KCNH1, ATP6V1G1
GASTRIC ADENOCARCINOMA (HISTOLOGICALLY VERIFIED): PSCA, HCN3, CHD6, MUC1, ATM, MTX1
POLYCYSTIC OVARY SYNDROME (REPRODUCTIVE SUBTYPE): BMPR1B, CDH10, UNC5C, PRDM2, KAZN, FSHB
LEISURE-TIME EXERCISE BEHAVIOUR (AGE-STRATIFIED): PRLHR, FAM204A, KCNJ3, NR4A2, SPRY2, NDFIP2
GLUCOSURIA (MODERATE TO SEVERE): NEUROD1, SLC5A2, HNF1A, TCF7L2, HLA-DQB1
MEDICATION USE (ANTIHISTAMINES FOR SYSTEMIC USE): EMSY, WDR36, HLA-DQB1, SLC25A46, RBMS3, IL33, STAT6, D2HGDH
POST BRONCHODILATOR FEV1/FVC RATIO IN SMOKING: SERPINA1, HHAT, RPL10L, DMRTA1, JPH3, GPR39, ETV1, SEC11C
BODY FAT PERCENTAGE AND TRIGLYCERIDES (PAIRWISE): FAM13A, PEPD, KLF14, VEGFA, TOMM40, SLC22A3, KCNU1, EYA2
NORMAL FACIAL ASYMMETRY (DEFORMATION MAGNITUDE): CNBD1, ABCA5, CDC25C, CYP39A1, MYO10

Collection: GWAS Catalog 2025
